Transcription factor: ZNF197 (zinc finger protein 197)
Species: Homo sapiens
Database: ChEA3 tissue library, hematopoietic
Content: genes co-expressed with the factor in samples of this tissue

Co-expressed genes (300):
FAM8A5P SLC25A51P2 CDY18P WDR95P RP1-241P17.7 OR7E55P OR7E158P RP5-1116H23.1 AC105443.2 ADH5P2 INTS8 RP11-15P13.1 RP11-344N10.4 OR7D4 RP11-753E22.3 RPL23AP10 IL20 RPS4XP1 C2orf69P4 DYNLT2 WFDC9 TRIM44 RPL31P63 RP11-301M17.2 ACTR6P1
RFTN2 FANCL CTD-2012J19.1 AC017079.3 KRT36 SSBP2 ALG3P1 ORMDL2 MTND1P20 ZP1 PANK1 QRSL1 RP11-460N20.3 AK8 LACTBL1 BSN IQCJ IL36RN RPA2P3 CRYGA FXNP2 SETD3 KRABD5 TMEM130 GFRA4
RANP2 MFSD8 AC138623.1 CTC-436P18.5 OR7E83P CIBAR1P1 FRG2HP RC3H2 NACAP7 RP11-343C2.10 SARNP MBNL2 ZFP3 SAXO2 IMPG2 CIBAR1 ATL2 CIBAR1P2 AC104306.1 ZNF969P MAS1 CAMKMT KCNK3 KIAA1614 HNRNPH1P3
GOLGA8H DCLK3 UGT2B25P TFAP4 MOGAT3 ZNF430 LRRC53 SYT5 RPL35AP26 PHETA1 ASPSCR1 PCDHB13 SV2C ZNF226 RGS9 WDR13 RNFT2 SLC28A2 RP11-216F5.1 CARM1LP TRPT1 CRADD HAP1 SLC67A2 RP11-820K3.3
MYH7B ZIK1P1 MALT1 RBM12B FAM180B AKR1D1 MAPT SLC25A45 TRPV3 ZNF843 CR848007.5 VRK2 AC005094.2 TRAPPC5 SLC38A2 CCDC73 GOLGA8IP VSTM4 MEOX1 HAMP ATP6V0D2 LINC00674 CCDC40 GAB4 DNAL1
HINFP AGGF1P9 CR769776.3 YWHAQP5 ARSF GGT6 SCN2B GALR1 SAMD5 RP11-411B10.4 MRPL49P1 TMEM213 SERF1A FBXO27 RP1-140J1.4 PTGR2 TNNT2 SYP BNIP3P28 AQP6 CST8 SPACA6 AC110926.4 TAC4 BDP1P
VSIG1 FER1L4 RP11-212F11.1 COL27A1 CEP76 PDE4C BNIP3P37 DRAXIN ZFP14 ICA1L MAPK8IP2 CTD-2192J16.15 AC073065.3 ZNF454 FFAR4 CORIN RPS3AP5 AC008280.1 TCF23 PRR19 PLPP2 RPL21P119 Z97634.3 LRRC74BNL STRC
TMEM14DP AMH TTC22 RPLP0P2 RBFOX3 PTK6 AARD ACBD7 SMC6 AC004129.9 CHRNB4 CRYBB2P1 SMIM22 EEF1AKMT1 ZNF157 ZNF728 ADAM29 RPL7P9 LHFPL5 PCDHGA8 SLC16A10 ACSM3 FMO9P FRMPD3 CA6
ARHGEF4 TPTE2P2 PYGM IL18BP CHST6 ZDHHC8BP HLA-J MCMDC2 G6PC1 GLB1L3 CCDC62 ZMAT1 GRAMD2A TSPAN10 ODAPH RAB40B TCEANC ASCC1 ZNF814 CLUHP8 RPS21P1 FAM151B FFAR2 WNK4 LEP
GTF2IRD2 CPT1C RP11-534L6.3 CTC-281F24.3 MAGIX KCNJ5 ADRB3 KLHL35 RP11-77H9.1 DMBT1L1 NIM1K ZNF714 AC008565.1 PDILT SSTR2 AC004967.7 DACT3 XKR9 USHBP1 DYNC1I2P1 ARID1B ZBTB8B UPK1B RNF180 ONECUT3
TRNT1 KSR2 QRSL1P2 REREP1Y LRRC36 RP11-347C12.3 KIAA1671 COX18 NOS2P3 STAC2 RP11-307A17.2 ZNF19 RP1-34L19.1 SLC29A4 EDA RP11-680E19.1 SYNE4 XKR4 KRT15 ACOXL PHYHD1 RPL13AP23 NDE1P2 RPP30 ADAMTS7P4
ZNF283 RPL15P3 SULT2A1 COX19 ZNF624 ABRAXAS1 PRRT3 RP11-503N18.5 RP11-611O2.3 RP11-483G21.3 DNAH7 KLK11 SLC1A2 RPL7P47 RP13-1056D16.2 LRRD1 RP11-44F14.1 TLCD2 PKD2 ARHGAP8 PRSS40A PRDM14 PCDHB1 GHR MYO15A
